GO term: negative regulation of T cell mediated cytotoxicity
Species: Homo sapiens
Database: Gene Ontology annotations
Description: Any process that stops, prevents, or reduces the rate of T cell mediated cytotoxicity.
Identifier: GO:0001915
Synonyms: down regulation of T cell mediated cytotoxicity; down-regulation of T cell mediated cytotoxicity; downregulation of T cell mediated cytotoxicity; negative regulation of T cell mediated apoptosis; negative regulation of T cell mediated cell death; negative regulation of T cell mediated cell killing
Parent terms: is a negative regulation of leukocyte mediated cytotoxicity; is a regulation of T cell mediated cytotoxicity; is a negative regulation of T cell mediated immunity
Regulates: negatively regulates T cell mediated cytotoxicity
Child terms with annotated genes: negative regulation of cytotoxic T cell degranulation (3)
Aspect: biological process
Evidence codes: IBA biological aspect of ancestor; IDA direct assay; IEA electronic annotation; ISS sequence or structural similarity

Genes annotated directly (6):
- CEACAM1 (CEA cell adhesion molecule 1): involved in, IDA PMID:18424730
- HLA-G (major histocompatibility complex, class I, G): involved in, IDA PMID:11290782
- KLRC1 (killer cell lectin like receptor C1): involved in, IDA PMID:9485206; IBA
- KLRD1 (killer cell lectin like receptor D1): involved in, IDA PMID:9485206
- LILRB1 (leukocyte immunoglobulin like receptor B1): involved in, IDA PMID:21213105
- PTPRC (protein tyrosine phosphatase receptor type C): involved in, ISS; IEA

Further genes annotated to more specific terms (2):
NCKAP1L FCGR2B
